Set: Autosomal Dominant Myotubular Myopathy
Species: Homo sapiens
Database: Harmonizome dataset DisGeNET Gene-Disease Associations
Link: https://www.disgenet.org/browser/0/1/0/C3661489
Set type: disease
Association: gene-disease associations curated from genetic association studies
Measurement: genetic association by data aggregation from genome-wide association and other genetic association studies

Genes (13):
MTMR14, CCDC78, BIN1, SELENON, MYH7, DNM2, TPM2, RYR1, TPM3, STIM1, MTM1, ORAI1, ACTA1
